# syncytiotrophoblast, placenta full term

Organism: Homo sapiens
Source: Human Reference Atlas ASCT+B tables
Organ: placenta full term
References: doi:10.1146/annurev.bi.50.070181.002341; doi:10.1056/NEJM197007232830408; doi:10.1007/BF01628222; doi:10.1016/j.jim.2003.03.001; doi:10.1053/plac.2000.0559

Gene markers (5):
CGB3, CSH1, EGFR, KRT7, PSG4

Located in: chorionic ectoderm (from chorionic plate); trophoblast island
